# androgen insensitivity syndrome

Organism: Drosophila melanogaster
Source: Alliance of Genome Resources disease annotations
Evidence codes: IEA electronic annotation

A disorder of sexual development that is characterized by the inability of the cell to respond to androgens in individuals with a karyotype of 46,XY resulting in female physical traits but male genetic makeup.

Associated genes (2):
- chm (chameau): marker via orthology, IEA based on KAT7 (Hsa)
- Fkbp59 (FK506-binding protein 59kD): implicated via orthology, IEA based on Fkbp4 (Mmu)

Identifier: DOID:4674
Synonyms: AIS; androgen insensitivity syndromes; androgen receptor deficiency; Androgen Resistance Syndrome; androgen resistance syndromes; AR Deficiencies
Parent terms: is a X-linked monogenic disease; is a disorder of sexual development; is a syndrome; is a 46, XY Disorders of Sex Development
